# abnormal optic vesicle formation

Organism: Mus musculus
Source: Mouse Genome Informatics, Mammalian Phenotype annotations of single-gene genotypes

anomalous formation of the hollow outgrowth from the lateral aspects of the embryonic forebrain from which the retina and optic nerve develop

Genes whose perturbation gives this phenotype (37):
- Alg10 (ALG10 alpha-1,2-glucosyltransferase): Alg10b<tm1.1(KOMP)Vlcg>/Alg10b<tm1.1(KOMP)Vlcg>
- Atoh7 (atonal bHLH transcription factor 7): Atoh7<tm1Gla>/Atoh7<tm1Gla> PMID:11493566
- Atp1b1 (ATPase, Na+/K+ transporting, beta 1 polypeptide): Atp1b1<em1(IMPC)Mbp>/Atp1b1<em1(IMPC)Mbp>
- Col2a1 (collagen, type II, alpha 1): Col2a1<tm1.1Ksec>/Col2a1<tm1.1Ksec> PMID:20730911
- Csnk2a1 (casein kinase 2, alpha 1 polypeptide): Csnk2a1<tm1Dcs>/Csnk2a1<tm1Dcs> PMID:17954558
- Disp1 (dispatched RND transporter family member 1): Disp1<tm1Pab>/Disp1<tm1Pab> PMID:12372301
- Faf2 (Fas associated factor family member 2): Faf2<em1(IMPC)Mbp>/Faf2<em1(IMPC)Mbp>
- Fhod3 (formin homology 2 domain containing 3): Fhod3<em1(IMPC)Mbp>/Fhod3<em1(IMPC)Mbp>
- Fuz (fuzzy planar cell polarity protein): Fuz<em1(IMPC)Mbp>/Fuz<em1(IMPC)Mbp>
- Fzd5 (frizzled class receptor 5): Fzd5<tm1Mmt>/Fzd5<tm1Mmt> PMID:18489003
- Gli3 (GLI-Kruppel family member GLI3): Gli3<Xt>/Gli3<Xt> PMID:6049666
- Grhl2 (grainyhead like transcription factor 2): Grhl2<em1(IMPC)Mbp>/Grhl2<em1(IMPC)Mbp>
- Hesx1 (homeobox gene expressed in ES cells): Hesx1<tm1Icar>/Hesx1<tm1Icar> PMID:9620767
- Hhat (hedgehog acyltransferase): Hhat<Tg(TFAP2A-cre)1Will>/Hhat<Tg(TFAP2A-cre)1Will> PMID:23055936
- Hhex (hematopoietically expressed homeobox): Hhex<tm1Rbe>/Hhex<tm1Rbe> PMID:10804184
- Krit1 (KRIT1, ankyrin repeat containing): Krit1<tm1.1(KOMP)Vlcg>/Krit1<tm1.1(KOMP)Vlcg>
- Lhx2 (LIM homeobox protein 2): Lhx2<tm1Dra>/Lhx2<tm1Dra> PMID:9247336
- Mab21l2 (mab-21-like 2): Mab21l2<tm1Nao>/Mab21l2<tm1Nao> PMID:15385160
- Msx2 (msh homeobox 2): Msx2<tm1Rilm>/Msx2<tm1Rilm> PMID:22503753
- Mycn (Mycn proto-oncogene, bHLH transcription factor): Mycn<tm1Fwa>/Mycn<tm1Fwa> PMID:1459450
- Ncstn (nicastrin): Ncstn<tm1Rroz>/Ncstn<tm1Rroz> PMID:16626651
- Nog (noggin): Nog<em1(IMPC)Mbp>/Nog<em1(IMPC)Mbp>
- Nr6a1 (nuclear receptor subfamily 6, group A, member 1): Nr6a1<tm1b(EUCOMM)Wtsi>/Nr6a1<tm1b(EUCOMM)Wtsi>
- Pax6 (paired box 6): Pax6<Sey-Neu>/Pax6<Sey-Neu> PMID:9232602; Pax6<Sey>/Pax6<Sey> PMID:7789273
- Pcnp (PEST proteolytic signal containing nuclear protein): Pcnp<em1(IMPC)Mbp>/Pcnp<em1(IMPC)Mbp>
- Pigq (phosphatidylinositol glycan anchor biosynthesis, class Q): Pigq<tm2b(EUCOMM)Wtsi>/Pigq<tm2b(EUCOMM)Wtsi>
- Rdh10 (retinol dehydrogenase 10 (all-trans)): Rdh10<trex>/Rdh10<trex> PMID:17473173
- Rere (arginine glutamic acid dipeptide (RE) repeats): Rere<om>/Rere<om> PMID:14645126; Rere<om>/Rere<Gt(PTO26)1Byg> PMID:14645126
- Sass6 (SAS-6 centriolar assembly protein): Sass6<em1(IMPC)Bay>/Sass6<em1(IMPC)Bay>
- Shh (sonic hedgehog signaling molecule): Shh<tm1Chg>/Shh<tm1Chg> PMID:8837770
- Smo (smoothened, frizzled class receptor): Smo<tm1.1Pab>/Smo<tm1.1Pab> PMID:12372301
- Tbx20 (T-box 20): Tbx20<em1(IMPC)Mbp>/Tbx20<em1(IMPC)Mbp>
- Tgds (TDP-glucose 4,6-dehydratase): Tgds<em1(IMPC)Mbp>/Tgds<em1(IMPC)Mbp>
- Ube2f (ubiquitin-conjugating enzyme E2F (putative)): Ube2f<em1(IMPC)Mbp>/Ube2f<em1(IMPC)Mbp>
- Uqcc3 (ubiquinol-cytochrome c reductase complex assembly factor 3): Uqcc3<em1(IMPC)Bay>/Uqcc3<em1(IMPC)Bay>
- Vcan (versican): Vcan<em2(IMPC)Mbp>/Vcan<em2(IMPC)Mbp>
- Zic5 (zinc finger protein of the cerebellum 5): Zic5<tm1Sia>/Zic5<tm1Sia> PMID:15736266

Further genes annotated to more specific terms (9):
Tcof1, Folr1, Ptch1, Six3, Otx2, Elp1, Rax, Hacd2, Dkk1

Identifier: MP:0003425
Parent terms: is a abnormal eye development
Child terms with annotated genes: absent optic vesicle (9)
